GO term: alkane 1-monooxygenase activity
Species: Pseudomonas aeruginosa PAO1
Database: Gene Ontology annotations
Description: Catalysis of the reaction: octane + reduced rubredoxin + O2 = 1-octanol + oxidized rubredoxin + H2O.
Identifier: GO:0018685
Synonyms: alkane 1-hydroxylase activity
Parent terms: is a oxidoreductase activity, acting on paired donors, with incorporation or reduction of molecular oxygen, reduced iron-sulfur protein as one donor, and incorporation of one atom of oxygen
Aspect: molecular function
Evidence codes: IEA electronic annotation; ISS sequence or structural similarity

Genes annotated directly (2):
- alkB1 (alkane-1 monooxygenase): enables, ISS; IEA
- alkB2 (alkane-1 monooxygenase): enables, ISS; IEA
